Organism: Homo sapiens
Source: TFLink, small-scale evidence

Targets (8):
- CDH2 (cadherin 2): inferred by curator [TRRUST]; PMID 15541732, 29087512
- PIK3R3 (phosphoinositide-3-kinase regulatory subunit 3): chromatin immunoprecipitation assay, inferred by curator [GTRD, TRRUST]; PMID 23509792, 29087512, 27924024
- MYB (MYB proto-oncogene, transcription factor): inferred by curator [FANTOM4_via_DoRothEA, ORegAnno, PAZAR]; PMID 20211142, 18971253, 26578589, 7565760
- PADI1 (peptidyl arginine deiminase 1): chromatin immunoprecipitation assay, inferred by curator [HTRI, TRRUST]; PMID 17851584, 29087512, 22900683
- BLMH (bleomycin hydrolase): inferred by curator [TRRUST]; PMID 21190945, 29087512
- MMP2 (matrix metallopeptidase 2): inferred by curator [TRRUST]; PMID 29087512, 22846578
- CD34 (CD34 molecule): inferred by curator [TRRUST]; PMID 8585946, 29087512
- TERT (telomerase reverse transcriptase): electrophoretic mobility shift assay, inferred by curator [HTRI, TRRUST]; PMID 29087512, 22900683, 10871406

Transcription factor: MZF1 (myeloid zinc finger 1)
